# ZNF837 (zinc finger protein 837)

Organism: Homo sapiens
Source: ChEA3 tissue library, liver
Content: genes co-expressed with the factor in samples of this tissue

Co-expressed genes (300):
TPGS1, CPTP, ABHD8, FBXW5, NR2F6, TMUB1, SCAND1, DOHH, ANTKMT, WDR18, ECI1, CLPP, THEM6, SPATA2L, NAPRT, ENDOG, ALKBH7, THAP7, CCDC106, TMEM161A, YIF1A, C8orf82, UCK1, MRPL4, TSR3,
PYCR3, MACROD1, LRP3, PEX16, CHST13, FAM3A, ATP5F1D, FAM174C, FBXL15, MED29, ZNF771, MRPL41, AGPAT2, MRPL12, TMEM150A, STARD10, MED16, TBL3, TIGD5, RAB11B, SDHAF1, MPG, POLR2E, IRF2BP1, ZNF696,
MZT2B, DUS3L, AURKAIP1, ZNF428, ATPAF2, EEFSEC, ZNF784, ECSIT, MRPL38, PAOX, SLC25A10, NR1H2, REX1BD, TMEM259, POLRMT, NUBP2, TMEM143, MIF, PEPD, RNF126, R3HCC1, ESRRA, MCRIP2, BCKDK, GPER1,
BRAT1, FAAP100, SGTA, PDF, HGH1, FPGS, HDHD5, TRAPPC6A, PEX10, COMTD1, IMP4, LRFN3, TRADD, NME3, PGLS, MPST, RHOD, NDUFAF8, SLC26A1, ISOC2, YDJC, ZNF358, CTU1, MESP1, NDUFS8,
NRTN, PIN1, TRAPPC5, LMF1, ZNF524, CYC1, NDUFA11, DNPEP, MIB2, FBXL8, AKT1S1, DNPH1, C1orf122, CAMK1, MRPL34, TMEM238, LIME1, TIMM13, METRN, TMEM160, JOSD2, NCLN, BCKDHA, MRPS34, DGCR6L,
ZNHIT2, PPP4C, SLC27A4, ZNF787, MLST8, NDUFB7, ZFPL1, MOSPD3, ZNF672, SLC33A2, NAA80, GADD45GIP1, PPP1R16A, ZNF444, BOLA1, PTGES2, PAGR1, SHARPIN, HS1BP3, APOE, ADCK5, FAM53A, MRPL55, THOP1, TMEM129,
CCDC124, MZT2A, EPN1, OCEL1, PFKL, FAM50B, GALK1, RBM42, NOXA1, GPAA1, KIAA2013, ALDH16A1, COMT, CDIPT, GPX4, MCAT, SLC66A2, ZNF497, ERI3, SPR, MRPL57, MAP3K11, PDXP, METTL26, APBA3,
TRMT61A, TM9SF1, ANKRD39, ALG12, SLC38A10, CDC34, RTN4R, UFSP1, TELO2, SLC25A11, RABEP2, FGFRL1, RAB40C, MAP1LC3A, OGFOD3, SLC66A1, MAD1L1, TRMT2A, SLX1A, CISD3, BAD, RNPEPL1, RILP, ACOT8, NMRAL1,
DNAJC30, IGFBP2, MBD3, OXLD1, ZNF628, HSPBP1, TAF6L, STX10, PSKH1, CRAT, RAP2CP1, MRPL2, TMEM175, THAP4, C19orf25, PUF60, SPSB3, VPS37D, ARF5, LSR, GAA, NFKBIL1, NDUFB10, MON1A, CCDC142,
POP7, MYDGF, MAGIX, ZFAND2B, DUS1L, MLF2, PRADC1, MRPS26, CLDN23, HACL2, TOM1, TSNARE1, SLC67A1, ALG3, JMJD4, HSD11B1L, CHLSN, FIZ1, SELENOH, EFNA2, CCM2, TRABD, MICOS13, LYPLA2, PNKD,
SIGMAR1, PTRH1, FASTK, DDT, GUK1, TRAP1, SIVA1, CITED4, ZNF408, DVL1, IFRD2, SSNA1, BOK, SLC25A1, ZNF575, TOLLIP, RFNG, NEURL2, NGEF, ZNF574, LAGE3, VPS51, PREB, RNH1, AC009237.8,
GLTPD2, AC017028.1, NAGLU, TUSC2, C1orf53, GRWD1, SAC3D1, NUDT8, MRPS24, CCDC107, CEBPD, MAF1, MPV17L2, PAM16, SLC39A3, AC007325.4, ZMAT5, TMEM203, AP1M1, SCO2, AMDHD2, KEAP1, C1orf35, FDX2, TRIM47
